Organism: Homo sapiens
Source: Enrichr library PFOCR Pathways 2023
Set type: genes read from a pathway figure of a published paper
Resource: https://pfocr.wikipathways.org/

Genes (16):
IRAK1 IRAK4 IRF3 IRF7 MYD88 TBK1 TLR1 TLR2 TLR3 TLR4 TLR5 TLR6 TLR7 TLR8 TLR9 TRAF6

Gene set: PMC2744356 F1
Study: PMC2744356
